Factor: RBM39 (RNA binding motif protein 39)
Species: Homo sapiens
Database: ChIP-Atlas target genes
Method: ChIP-seq peaks within 1 kb of the transcription start site, averaged over public experiments; at most 1,000 genes are listed

Genes ranked by mean peak score (1000):
H3C2 H2BC12 H2AC12 H4C11 SNRPB2 H2BC11 H2AC11 H4C12 MTRNR2L8 H4C15 H4C14 H2BC17 H2AC17 SPATC1L H2BC21 H2AC21 H2AC20 MTRNR2L2 PRDX1 EXOC2 H1-2 TMEM242 H1-4 NPAS4 RPS12
H2BC5 POLR3E WDR74 SRSF7 PEX3 ADAT2 EIF1 STX16 FUS EEF1A1 IQSEC3 MRPL44 MED23 H3-3B H2AC19 H2AC18 SRSF2 MFSD11 POLDIP3 NSFL1C MAT2A KANSL3 TOP3B CTNNB1 PSMD3
DMAP1 RPS20 NXF1 ABCC6 CCNI SRSF6 CALM2 RPL5 MTIF2 GTF2H2C UBC PRMT5 IPO4 CPPED1 GTF2H2 GTF2H2C_2 FAM53C CDC25C RBSN SRSF3 HSPA1B H2BC8 H2AC8 ZBTB4 POLR2A
RPSA P4HA1 PALB2 DCTN5 ADARB1 MTF2 H3C4 H2BC7 H2AC7 AAR2 NME1-NME2 NME1 POLR2J3 TRIP4 DDX1 RPLP0 JPT1 ATF4 MARCHF7 MTRNR2L9 H2BC13 H2AC13 GTF2A1 PLEKHM3 CLTC
HSPA5 RPS15A BRD2 INTS12 GSTCD PSMF1 NUF2 SLC39A3 RPS3 ZSCAN12 KDM8 DCAF10 CCDC59 NABP1 CCDC88A STX18 E2F6 H2BC14 H2AC14 NOTCH2NLA USP30 KMT2E H4C3 EIF2D NOTCH2NLC
METTL9 PBLD HNRNPH3 ZC3H6 BMS1 MRPL39 ZNF76 HERPUD1 FRA10AC1 HNRNPA2B1 CBX3 YARS1 S100PBP RPS23 MRPS23 ATP6AP1L MTHFD2 SLC24A1 INTS14 COPS7B RPS2 TMEM167B H4C5 IER5 SNRPB
TSLIG3B NOTCH2 RPL23A HSP90AB1 TATDN3 SMARCD2 SCAND1 NSL1 H2BC15 H2AC15 ZCCHC4 WTAP SOD2 RAF1 NDUFS7 RPLP1 RABGGTA TACO1 TUBA1B ENOSF1 STAT3 ARL6IP1 NUP214 H3C15 H3C14
TMEM41A ACYP2 NCOA7 C12orf57 H2BC4 H2AC6 CYCS TAF1D ZNG1E ZNG1C BKGD RBM28 CSKMT C11orf98 KMT2D NASP PET117 KAT14 HNRNPAB TBC1D19 SCFD1 MCL1 INO80C PAXBP1 ATR
UBE2D3 TUBA1C PCK2 NRL MRPS15 CCNC SF3A3 NOTCH2NLB GSTA4 TMEM230 RPL37 H2AX EIF2B3 TNFRSF21 CCNL1 FOS RPL23 SLC30A6 RRP15 ZNF391 H2BC18 MRPS31 ARL15 RIF1 TUBB4B
RPL12 PRAME LRSAM1 SIRT4 DSTYK GLUL FAM133B TTC4 MRPL58 ACTB SLC35H1 H3C13 SLC25A51 RPL10A GTF2B KIF16B TRA2B GTF2IRD2B NBPF1 CRKL H2BC12L AARS2 EGR1 MAN2C1 H2AC4
GBA1 ALKBH3 MRPS33 DCLRE1B AP4B1 ZSCAN30 PABPC1 METTL8 DCAF17 LRRC37A3 TEFM UQCC6 SSBP1 SREK1IP1 CWC27 SNAPC5 PAFAH2 LUC7L2 GOSR2 THOC1 RPL19 MTMR2 HSPE1-MOB4 HSPE1 HSPD1
SRSF1 NBN TMEM267 ZNG1F SNX16 EIF4G2 HINT3 GTF3C3 NUBP1 KPNB1 H4C2 DRG2 DPY19L4 POLR3B ZNF609 VAMP4 HNRNPH1 GDF15 EIF4B EIF4A2 RPL32 NFE2L2 RPS16 NDUFC2-KCTD14 NDUFC2
AJUBA SACM1L PPP2CB WDR11 PRADC1 PARK7 EFHB CCT7 C2CD5 STAM2 DDX5 STX6 SMIM12 SLC39A10 CHMP4A PPIA HMGA1 GDAP1 RFXANK HEATR5A BORCS8 SEC14L1 TRIM25 DYNLT2 SECISBP2L
RWDD1 RPS8 ERMARD VPS52 SFPQ RPS18 MANBAL RPL37A EIF4A3 C17orf75 ZC3H15 IFT56 RNF6 RBM45 PSMD14 MTERF1 MRPL40 HIRA DTD2 TTI1 RPRD1B PUM1 NACA AP3S2 UBE2S
TTPAL TSC1 RPL15 NKIRAS1 GFI1B RPL31 MRPL21 IGHMBP2 DIDO1 MRPL16 CCAR2 RTN4 ANKRD36C MKRN3 ATF3 PCBP2 TRMT11 ITPR1 SYT7 ERCC6L2 TIGD1 PIGBOS1 PIGB MRPL3 GTF2H4
EIF4E2 BRWD1 RTEL1 LOC389831 ZFP64 SRCAP LOC730183 DR1 CDK5RAP1 ZSCAN9 WDR36 TOB1 RPS7 POLG OXA1L NDUFS3 KBTBD4 SAR1B ITGB3BP FAN1 FAM227B EFCAB7 DTWD1 SLC25A21 PPP4R3B
GTF2IRD2 XKR7 TSEN15 TNPO3 LZTR1 RGPD8 RGPD6 RGPD5 ATXN7L2 TRPC4AP TPK1 TOR1AIP1 AURKAIP1 THAP9 SEC31A SCML1 NEU1 CITED2 YTHDF2 RPS3A NANP COMMD1 CCT4 ZNFX1 ZCCHC3
SPOCD1 PNP ZKSCAN2 GINS3 RPL3 E2F3 DUSP1 ARHGEF12 ASH1L RAD54L MYLIP DDX18 RMDN2 U2SURP NFYC TMEM18 TFRC SLC44A1 SLC16A1 ZCWPW1 TMEM222 TJP3 RBL1 PTCD1 PARP2
NR1H3 MEPCE DDX19B CPSF4 PEX39 ACP2 AARS1 OAZ1 IARS1 ARID1A ACBD6 ZMPSTE24 NPM1 TANK LRRC59 HNRNPC GTPBP10 HTR5A LDHA CSDE1 VTA1 NMBR DHRS4 CRB1 UBE2F
BNIP1 LOC102724951 LOC102724843 LOC102724219 DNAJA1 APTX PCF11 RPS10-NUDT3 RPS10 HSPA6 FOXJ3 RUSF1 KLHDC10 MST1 VPS72 TRUB2 TOB2 TMEM101 NOMO2 COQ4 ANKRD36B ZSCAN31 ZNF843 ZNF337 SMARCE1
KIAA1586 HEXIM1 ZCCHC7 RPL11 HECTD1 VPS13B SEC22B GABPB1 BRF2 TMBIM4 PHF19 MEMO1 CCDC90B WASHC1 PSMD5 NECAP2 ADPRHL1 SREK1 SPHK2 SLC35B1 RPL18 PPP6R3 DDX3X AFF1 ZNF384
TAF15 REXO5 PPIH ERI2 DHRS4L2 BECN1 PIGC KDM3A DARS1 ASXL1 THADA SLC1A5 OLA1 INO80D EIF2S2 BTG1 AGBL3 RPL7A MED22 SNX5 MGME1 FMC1-LUC7L2 FMC1 SEC13 MOB4
ANKRD46 UBE2L3 RPL38 RAB37 MRPL48 CHEK1 UBOX5 PPP6R1 FASTKD5 C19orf48P UGP2 TSTD3P SIRT5 LRIF1 GMNN POFUT3 ANKRD36 CTR9 RPL27 RCOR3 EDC4 PUS10 PLK1 PEX13 MMADHC
FOSL1 CHGB BIRC6 ZKSCAN8 TMA16 RPL28 INO80B FBXW2 CIRBP RREB1 RPL22L1 ALG1 SUGCT MPLKIP PSMA6 PIP4K2B HUS1 NET1 MAPK1 LTA4H GART FTL AKAP19 THUMPD1 PDE11A
ARL14EP MIA2 CCDC97 ACVR1 XRN2 THUMPD3 MTRFR SLC33A1 NDE1 NCOA3 MARF1 IMMP2L NOMO3 EIF1AD CHMP7 CCN2 BANF1 EEF2K ZNF518A PRORP PPP2R3C PDRG1 MRPS18B ITFG2 GORASP2
TANGO6 REV3L DCP1A AP1G2 THAP7 SRSF11 PRMT3 CRBN BCL2L2-PABPN1 BCL2L2 SKP1 RPS27 INTS6 BCAR3 RPS6 RPL9 PSMC5 LIAS HAUS4 FTSJ3 CCNG2 RBBP5 PPIL2 JUNB CLK1
ATXN2L ZNF219 TUBGCP3 GPN3 FAM216A DDX39B VPS16 TPR SURF6 SNRNP35 SLX4IP PCED1A ODR4 HSPA9 GID8 CSTPP1 MYL12A BAG6 AMBRA1 SF3B3 PCTP MPHOSPH10 MCEE COG4 ALG10
POLR2J FER CSNK2A1 ABT1 WWOX TSFM MDP1 ACIN1 POLR3D NUDT15 MED4 JRKL H4C4 ELK4 DCAF11 CCDC82 RBBP6 INTS2 SACK1D CZIB CKS2 ZNF184 IFRD1 STXBP3 SRSF10
RIOK1 PRR3 GNL1 DDAH2 CAGE1 ZC3HC1 SUPT3H SND1 MITD1 MED15 MAGEF1 FZD1 DDX21 CENPC UBFD1 TINF2 NCDN KPNA2 KIAA0319L EARS2 TNPO1 TMEM209 PPIL1 PARPBP NUP37
ITPRID2 CSTF1 AURKA SENP1 RPS26 POU2F1 PFKM IRF9 ZNG1A SMG7 REXO4 RANBP9 ISOC2 AGK RPN2 PTPN2 POMZP3 NCSTN MROH8 COPA AP1G1 TRDMT1 TBP REPS1 PSMB1
PMPCB KIF15 KIAA1143 CFL2 YWHAE STAT1 SDCBP RGL2 CMTR2 CHMP3 TBC1D5 DHRS4L1 ATP5MC2 VWA8 PBK OTUD7B TMEM94 SEC23A SLC36A1 PCIF1 NT5DC1 HSP90AA1 H2AZ1 GPHRA ZFHX2
PPM1D SSBP2 SLC38A2 SDHAF3 RBM34 DPH1 CYB5R4 COQ7 ZNF248 SRP9 SLC3A2 RDH14 PTP4A1 RTL10 PYROXD1 NUDCD3 IMMT GNB1L AQR IFT70B RAD54L2 NUCLEOLIN MTX2 EIF3C CDC7
C14orf119 XRCC4 TMEM167A SLX1B SLX1A RMND5A POLR2J2 PIKFYVE KANSL1 IMPDH2 HSPA1L HSPA1A CHD1 CCT8 BOLA2-SMG1P6 BOLA2B BOLA2 EFTUD2 DNAAF19 ZNF451 XPOT SYS1 STAMBP NXT1 GABPA
DPY30 CUL7 ATP5PF VRK2 UTP4 USPL1 MRTO4 KAT7 ING3 HMGB1 EMC1 DERPC CHTF8 CCT2 PRICKLE4 PHIP PHF10 MRPS14 FRS3 EXOSC6 SF3B6 RRN3 NAGK ISOC1 HMGN4
FAM228B RPS13 PELO MFF ITGA1 ID1 HMGB2 BRIX1 ZNF668 ZNF646 RBMXL1 PGBD1 KYAT3 HDAC4 TOX4 RAB2B KAT6A FBXO4 DDIT4 TIMM17A TAF3 SLC20A1 SELENOH SDR39U1 CASC3
ZSCAN25 SPDYC PPIL4 POLR1B GFOD2 IFT38 AGL ADI1 TOMM5 TDP2 RALGAPA1 PKP4 MTHFD2L LINC02210-CRHR1 IST1 H4C8 CCDC148 ZNG1B AHCTF1 ACOT13 NUFIP2 HEXIM2 TTC21B TFAM RNF141
MRPL52 FN1 ZKSCAN4 TRAF7 MRPL17 FANCD2 CRCP BRK1 WDR43 SRP54 RNPS1 NOMO1 METTL18 FIRRM BRIP1 TBPL1 RPS24 PFDN4 ITGAV ECHDC1 DDX59 ANKRD17 ACBD4 ZSCAN21 ZNF747
TEX14 RAD51C MRPS11 MRPL46 MICU2 METTL2A LSM5 LIMS1 HDDC2 GGA2 G2E3 SESN2 RPL17-C18orf32 RPL17 PTPN4 HOMEZ CCDC7 SEC62 RBBP9 MAML3 DPP8 CCNG1 TMEM254 SNX17 SNRPE
RNF146 PSMD7 NOL10 LACTB EIF2B4 CYLD COG2 CBFB ZNF574 SNAI1 RTF2 POLR2C NIP7 MDM4 COG8 RPL27A FERMT1 DENR CETN3 ASNS ZFP1 FAM149B1 ECD AMD1 TEX10
SSR3 RPL22 FBXO8 DNAJB12 CEP44 ADRA1D ADPGK ZNF839 WIPF2 STXBP4 PPP1R11 EPM2A COX11 ZNF282 THTPA SCCPDH PTRHD1 KNTC1 CENPO CDH24 ZNF524 ZNF300 UNC50 SNRPD1 SLC9B1
